Organism: Homo sapiens
Source: miEAA, GO Annotations indirect mature

microRNAs (48):
hsa-miR-4257, hsa-miR-548c-3p, hsa-miR-151a-3p, hsa-miR-543, hsa-miR-32-5p, hsa-miR-580-3p, hsa-miR-6793-3p, hsa-miR-362-3p, hsa-miR-329-3p, hsa-miR-1193, hsa-miR-33b-5p, hsa-miR-206, hsa-miR-3678-3p, hsa-miR-129-5p, hsa-miR-2392, hsa-miR-106b-5p, hsa-miR-7-2-3p, hsa-miR-7-1-3p, hsa-miR-300, hsa-miR-15a-3p, hsa-miR-497-5p, hsa-miR-381-3p, hsa-miR-98-3p, hsa-miR-2115-3p, hsa-miR-3941,
hsa-miR-1294, hsa-miR-16-1-3p, hsa-miR-210-3p, hsa-miR-5003-5p, hsa-miR-33b-3p, hsa-miR-186-5p, hsa-miR-6743-3p, hsa-miR-4672, hsa-miR-466, hsa-miR-3605-5p, hsa-miR-33a-5p, hsa-miR-2467-3p, hsa-miR-1185-5p, hsa-miR-361-5p, hsa-miR-1-3p, hsa-miR-3065-5p, hsa-miR-4316, hsa-miR-539-5p, hsa-miR-603, hsa-miR-214-3p, hsa-miR-8485, hsa-miR-3679-5p, hsa-miR-181a-5p

microRNA set: cell proliferation involved in heart valve development (GO:2000793)
